Organism: Mus musculus
Source: MSigDB 2026.2.Mm, GO biological process

Members (73):
Kit Mapk8ip3 Fgd2 Ighe Htr2a Tab1 Fzd5 Fgd4 Csk Fcer1a Sash1 Map3k11 Flt1 Map3k5 Pdgfrb Ajuba Kras Ror2 Fgfr1 Erbb2 Maged1 Fgf1 Akap13 Fgf18 Il1b
Map2k6 Pdcd10 Pdgfb Traf2 Ezh2 Iqgap1 Pik3r5 Src Tnf Pik3r6 Map3k7 P2rx7 Mst1r Fzd4 Syk Tiam1 Map3k10 Gpr39 Map3k1 Ager Ptprc Cripto Nek10 Rasgrp1 Pik3cg
Fgf2 Vangl2 Zeb2 Map3k4 Il1rn Arhgef5 Taok3 Wnt5a Ilk Kitl Gab1 Axin1 Nox4 Tpd52l1 Prkcd Fzd8 Ptk2b Map4k2 Tirap Psen1 Tlr6 Magi3 Ceacam1

Set: GOBP_POSITIVE_REGULATION_OF_MAP_KINASE_ACTIVITY
positive regulation of MAP kinase activity
Exact source: GO:0043406
